# Schwannomatosis

Organism: Homo sapiens
Source: Enrichr library Rare Diseases AutoRIF ARCHS4 Predictions
Set type: genes associated with a disease
Resource: https://amp.pharm.mssm.edu/geneshot/

Genes (200):
PCNX3, SNRNP70, BLTP2, APH1A, GLUD1, TRRAP, HNRNPUL2, U2AF2, ZNF592, DENND5A, TMEM259, KDM5C, WNK1, HDLBP, SEC16A, ATXN7L3, ARHGEF2, AKT1, USF2, ADD1, PPP1R9B, ARL8A, SEPTIN9, ATN1, MTCL2,
NFE2L1, DHX38, ABCC1, NUMA1, PTPN23, ABL1, MGRN1, SBF1, ACAP3, LAMP1, ANKRD52, ANAPC2, PKD1P1, PRRC2B, PTPA, RAI1, SIRPA, AP3D1, PBX2, SF1, GAK, PPP3R1, CARM1, RAPGEF1, GIT1,
GTF3C1, DDX17, INPPL1, PRPF19, STRN4, TAOK2, HCFC1, UPF1, MOGS, SDF4, ILF3, CLIP2, CHERP, ZMIZ2, PRR12, AGAP3, SRCAP, TTYH3, GNB1, PLEKHM2, ZC3H7B, MINK1, MPRIP, PPP6R1, DNM2,
ABR, HUWE1, SCAF1, CPSF7, POM121, ABCA2, RP11-958N24.1, USP19, TRIP12, SLC4A2, GRAMD4, UBR4, CENPB, DNAJC5, NUCB1, MLLT1, TRAPPC10, ALDH4A1, UBTF, PRRC2A, ATRN, TBC1D9B, ARHGAP35, GPR107, TMEM63B,
PNPLA6, HNRNPL, CIC, SIN3B, NPLOC4, SMG5, RAB35, DVL3, SRRM2, PI4KA, AP1B1, KHSRP, GCN1, SREBF2, SELENON, CCAR2, OGFR, SUPT5H, MYO9B, SKI, ZSWIM8, RALGDS, SYMPK, PRKACA, POLR2A,
GNB2, PLCG1, INF2, UBA1, PPP6R2, FBRS, CDC42BPB, FAM168A, INTS1, APP, SYNGAP1, SZRD1, CNOT3, BTBD2, SENP3, HIRA, MTSS2, PRPF8, SLC12A4, BAG6, DOT1L, FBXL19, HTT, DYNC1H1, ZNF865,
HNRNPUL1, CAMTA2, ARF3, MAP4, NACC1, RNF40, CLPTM1, CMTR1, ATXN2L, SETD1A, NCOR2, SPTAN1, CLCN7, PPP1R12C, EIF4G1, SUPT6H, NOP9, ARHGEF11, REXO1, SPTBN1, MCM3AP, LENG8, GBF1, AGPAT3, GRINA,
KLC2, FAM168B, MEGF8, PRKCSH, TNPO2, ERF, CSNK1G2, NDST1, EXOC7, ISY1-RAB43, LRP1, CLUH, PLXNB2, NOMO1, GAA, PKD1, SEC61A1, PHRF1, NEURL4, ACIN1, GANAB, MAPK8IP3, PIP5K1C, EEF2, NACC2
